Organism: Homo sapiens
Source: DisGeNET, all sources
Class: Disease or Syndrome

Score 0.3 or more (4):
AP3D1, TYR, MITF, LYST

Score 0.1 to 0.3 (16):
- SLC45A2 (solute carrier family 45 member 2)
- OCA2 (OCA2 melanosomal transmembrane protein)
- TYRP1 (tyrosinase related protein 1)
- AP3B1 (adaptor related protein complex 3 subunit beta 1)
- HPS1 (HPS1 biogenesis of lysosomal organelles complex 3 subunit 1)
- GPR143 (G protein-coupled receptor 143)
- HPS5 (HPS5 biogenesis of lysosomal organelles complex 2 subunit 2)
- LRMDA (leucine rich melanocyte differentiation associated)
- HPS4 (HPS4 biogenesis of lysosomal organelles complex 3 subunit 2)
- CACNA1F (calcium voltage-gated channel subunit alpha1 F)
- EDNRB (endothelin receptor type B)
- MC1R (melanocortin 1 receptor)
- EPG5 (ectopic P-granules 5 autophagy tethering factor)
- HPS6 (HPS6 biogenesis of lysosomal organelles complex 2 subunit 3)
- DTNBP1 (dystrobrevin binding protein 1)
- BLOC1S3 (biogenesis of lysosomal organelles complex 1 subunit 3)

Score below 0.1, mostly text-mined (26):
- FGL1 (fibrinogen like 1)
- PAX6 (paired box 6)
- RAB27A (RAB27A, member RAS oncogene family)
- FRMD7 (FERM domain containing 7)
- DCT (dopachrome tautomerase)
- AGFG1 (ArfGAP with FG repeats 1)
- IDS (iduronate 2-sulfatase)
- INS (insulin)
- PLXNA2 (plexin A2)
- TCOF1 (treacle ribosome biogenesis factor 1)
- TFF1 (trefoil factor 1)
- FZD4 (frizzled class receptor 4)
- LPAR3 (lysophosphatidic acid receptor 3)
- BLOC1S6 (biogenesis of lysosomal organelles complex 1 subunit 6)
- RTEL1 (regulator of telomere elongation helicase 1)
- LGR6 (leucine rich repeat containing G protein-coupled receptor 6)
- HPS3 (HPS3 biogenesis of lysosomal organelles complex 2 subunit 1)
- MRGPRX3 (MAS related GPR family member X3)
- MRGPRX4 (MAS related GPR family member X4)
- GPR151 (G protein-coupled receptor 151)
- SLC38A8 (solute carrier family 38 member 8)
- OXER1 (oxoeicosanoid receptor 1)
- GPRC6A (G protein-coupled receptor class C group 6 member A)
- MRGPRX1 (MAS related GPR family member X1)
- VN1R17P (vomeronasal 1 receptor 17 pseudogene)
- GPR166P (G protein-coupled receptor 166, pseudogene)

Disease: Albinism
UMLS: C0001916
